# Rod-Cone Dystrophy

Organism: Homo sapiens
Source: Harmonizome dataset DisGeNET Gene-Disease Associations
Set type: disease
Association: gene-disease associations curated from genetic association studies
Measurement: genetic association by data aggregation from genome-wide association and other genetic association studies

Genes (188):
ABCA4, ABCG2, ABHD12, ACOX1, ACTB, ADAM9, ADAMTS18, ADGRV1, AHI1, AHR, AIPL1, ALMS1, AP3B2, ARL2BP, ARL3, ARL6, ATXN2, ATXN7, BBIP1, BBS1, BBS10, BBS12, BBS2, BBS4, BBS5,
BBS7, BBS9, BCS1L, BEST1, C1QTNF5, CA4, CACNA1F, CC2D2A, CCDC28B, CDH23, CDHR1, CEP250, CEP290, CERKL, CFAP410, CFAP418, CIB2, CLDN19, CLN3, CLRN1, CLTA, CNGA1, CNGA3, CNGB1, CNNM4,
COQ2, CRB1, CRX, CTSD, CWC27, DHDDS, DHX38, ELOVL4, EXOSC2, EYS, FAM161A, FDXR, FLVCR1, FSCN2, GATA3, GGCX, GNAT1, GUCA1A, GUCA1B, GUCA2A, GUCY2D, HGSNAT, HMX1, HSPD1, IDH3B,
IFT140, IFT172, IFT27, IFT54, IFT74, IMPDH1, IMPG2, IQCB1, KIF5A, KIZ, KLHL7, LCA5, LRAT, MAK, MAP9, MAPKAPK3, MERTK, MFRP, MFSD8, MKKS, MKS1, MT-ATP6, MT-ND1, MT-ND2, MT-ND3,
MT-ND4, MT-ND5, MT-ND6, MYO7A, NDUFA9, NEK2, NMNAT1, NPHP1, NPHP4, NR2E3, NRG4, NRL, OFD1, PANK2, PCARE, PCDH15, PDE6A, PDE6B, PDE6G, PDZD7, PEX1, PEX10, PEX11B, PEX12, PEX13,
PEX14, PEX16, PEX19, PEX2, PEX26, PEX3, PEX5, PEX6, PEX7, PHYH, PITPNM3, PMM2, POC1B, POGZ, PPP2R3C, PRCD, PROM1, PRPF3, PRPF31, PRPF4, PRPF6, PRPF8, PRPH, PRPH2, PTPRC,
RAB28, RANGAP1, RBP3, RDH12, REEP6, RGR, RHO, RIMS1, ROM1, RP1, RP2, RP9, RPE65, RPGR, RPGRIP1, SAG, SDCCAG8, SEMA4A, SH2B1, SLC35A2, SLC7A14, SNRNP200, SPATA7, SRD5A3, TMEM67,
TOPORS, TST, TTC8, TULP1, TULP2, UNC119, USH1C, USH1G, USH2A, WDR19, WHRN, ZNF408, ZNF513

Link: https://www.disgenet.org/browser/0/1/0/C4551714
